# TG(16:1(9Z)/18:3(6Z,9Z,12Z)/18:4(6Z,9Z,12Z,15Z))

Organism: Homo sapiens
Source: Harmonizome dataset HMDB Metabolites of Enzymes
Set type: metabolite
Association: protein-metabolite associations by manual literature curation
Measurement: association by literature curation

Genes (34):
PLB1, APOE, DGAT1, MOGAT1, APOA5, LIPC, MTTP, PNLIPRP2, PNPLA4, APOA1, CPT1B, MOGAT2, LIPG, PNLIPRP1, LIPF, LIPE, CPT2, CETP, SLC27A1, CD36, CEL, CES1, LPL, APOA4, MOGAT3,
CPT1A, APOC3, PNLIP, MGLL, PNPLA3, P4HB, APOB, DGAT2, LIPA

Link: http://www.hmdb.ca/metabolites/HMDB48781
